Organism: Mus musculus (genes given as human orthologs)
Source: Harmonizome dataset ChEA Transcription Factor Binding Site Profiles
Set type: transcription factor binding site profile
Association: gene-transcription factor binding site profile associations from low-throughput or high-throughput transcription factor functional studies
Measurement: association by data aggregation

Genes (731):
PTGR2, AK1, JADE1, CDCA2, ERP29, CRTC2, FAM216A, ACBD5, PDLIM2, GAS5, SOD3, BANP, THUMPD3, POLR2H, EXT1, LNPEP, CST3, DTX4, UBE2D3, NOL7, CPSF1, CD99L2, CBX1, SLC39A13, BIRC6,
MED23, HIC2, RNF4, TMEM140, GPAT3, RAD51C, UBB, SCD, NDUFB10, ARSB, P4HB, OTULIN, CDKN1A, DPH3, NFIL3, BCL2L13, ADRM1, KLF15, RNF187, ARRDC2, MAP3K12, IFRD1, GGNBP2, RC3H1, COBLL1,
FDX2, ENTPD4, VWA8, MMRN2, MRPL39, MRPL21, MARS1, SPRYD7, LRRC59, GSK3A, IBA57, CAST, BNIP3L, DNAJA2, UNC50, ZNF423, PPP2R2A, IRX5, KANSL1, HELB, PITPNM1, ANKRD49, ENO1, NCBP1, LRP6,
UPP1, CREBRF, YPEL3, BOC, TRAPPC8, PHLDA3, CALU, SMPD2, S100A1, KLF9, AP5S1, PSMB2, COX5A, TRIT1, DEDD, SWT1, EHMT1, LZIC, NAA50, DENND4B, ATXN2, RBM4B, RAB10, MOB1A, SENP1,
EVA1C, REEP3, RAB12, IL1R1, THOC6, MARVELD1, LMAN2L, GET1, ISCA1, ITPRID2, D2HGDH, DAGLA, ZFP36L2, OXSM, PCSK4, S100A13, MAP4K3, SLC1A4, DHRS9, NME2, TRAK1, ZBTB37, SLC43A2, TNFAIP2, TEAD1,
CIAO3, ENPP2, CSNK1G2, ZNF655, ZSWIM3, PLAAT3, HELZ, NGLY1, GABPA, PCNX4, ST3GAL2, HECTD2, PPHLN1, ABCC5, MRPL12, TXNIP, AOX1, PGM2, ZNF326, CIDEC, C2CD5, SRSF2, JMJD6, FFAR4, TTYH2,
TSPAN14, IL6R, CD47, NATD1, RNF14, SIPA1L1, SGK2, MBTD1, MRAP, NUP85, ETFDH, VPS26A, ALDOA, ARL2, DDIT4, SLC35A4, PEX11G, TMEM143, H4C8, ARL1, CALM1, KLF11, HSP90B1, PIM3, SHLD2,
MPC2, MTDH, ESRRA, LPCAT3, TOB1, SH3GL1, STAT5A, MAP4K5, DCAF11, NABP1, DENR, EML6, SGCG, ASXL1, PNPLA8, NELFCD, ERGIC1, GTF2H1, GADD45A, OSMR, SP3, RORC, RIPOR1, FERMT2, ZNF689,
PAN2, ORM1, MLYCD, SERPINE1, CMPK1, CRNKL1, DAP, CNOT1, ELMOD2, PPP1R15B, ANKS1A, QTRT2, SDCBP2, PEX13, DLAT, GYS2, LMBR1, CAMKMT, ADRA1D, MICALL1, PDCD6, RASA3, HSD17B8, SLC52A1, NMNAT1,
RCHY1, PCCA, STAT6, TMEM134, PGRMC1, MAPKBP1, ALDH6A1, LTBP3, GSTO1, ARHGEF40, ACSL1, TRMT1L, CITED2, TOR1AIP1, ZNF438, TOMM70, KANK2, ARF4, SNAPC3, FBXL20, ARMC7, CS, LTC4S, ROM1, MDFIC,
MRPS28, ORM2, JDP2, TMEM216, ZNF740, CDSN, KAT14, TMEM198, ARL6IP1, RMND5A, FNDC8, MSRA, KIAA0513, PABPN1, MTCH2, PUS10, WHAMM, NCBP2, CLTC, MBD6, ZFAT, ACBD3, ADSS2, NUDT1, NRBF2,
SYNGR4, SCAP, RASSF6, C11orf86, ZNF768, OSGIN1, NDUFA2, CAMK2D, ADIPOQ, CALHM6, ARL4A, MED8, ACADL, CIAPIN1, ASB15, CPSF4L, SLC25A25, XPNPEP3, MTOR, RPL38, ZNF219, CYCS, BECN1, ASB8, NUP133,
PYM1, HACE1, AIFM2, TMEM168, MAIP1, TNS2, AQP7, ACADM, LMLN, DYNLRB1, KCNE1, ADCY6, PDGFRA, PLIN4, YWHAG, PTPN4, PRKAG2, DCP1A, TAF15, G0S2, P3H4, METTL4, NDUFC2, ABHD15, ECI2,
GPD1, C9orf72, SLC25A39, PHYHD1, SPARC, SLC25A20, EIF2B3, ACOT7, QDPR, PGP, PIGM, TMEM182, COX20, PAM16, LGALS1, ECHS1, GNE, NDUFAF4, MRE11, PLIN1, PEX2, CARHSP1, HACL2, KLF10, PCBP2,
PARP16, PATL1, HPS5, SERPINF1, ZC3H12A, METTL23, RCL1, WDR18, ZFAND3, SULT1A1, LPL, MAPK8IP3, APBB3, ADHFE1, KAT7, GBE1, HCLS1, GPT, TNFRSF12A, CAPRIN1, DYRK1B, NECAP1, EIF5, APOC3, STT3B,
HERPUD1, CALR3, ALDH9A1, OSBPL1A, RPS19, RPS3A, HUS1, PDHB, CCDC57, ATP5MC3, PPDPF, INSR, C14orf180, DDX5, CELA1, RPL27, STAT1, MGST1, RMDN3, PUS1, SLC25A10, ZFAND5, PLPBP, ANKRD11, MYL12B,
TPCN2, LMTK1, CCDC88A, S100A10, MLF2, SLC25A34, HASPIN, ACADVL, ULK2, PREPL, NDUFS6, RBCK1, NEK7, LIN52, CINP, GLUD1, IRAK2, BRD2, VWA3A, CCNY, RAB44, MLST8, GCC2, DNAJB6, PHF5A,
LONP2, CCDC80, PPIC, C9orf85, RERE, ANKRD9, DECR1, ADCY10, RPTOR, BHLHE40, CRADD, CALCOCO1, UBAC2, TBL1XR1, NAA60, UTP3, IRS2, SRP19, ACOT8, DGAT1, TMEM253, COA5, CENPB, SSBP2, PCID2,
MATR3, CNOT9, HSPE1, C4orf46, ZNF513, SLC25A46, UBR5, COPS7B, ZSCAN12, HSPA5, EPPK1, ETFB, AGPAT2, TPD52L2, DEF8, HLA-DMA, NELFB, NDEL1, PRKACA, CCDC71L, RSBN1L, RPRD1B, ACBD4, PTMS, NR1H3,
NDUFA5, LGALS3, CDK12, SF1, PSAP, TYW5, RREB1, TESK1, GALNT9, SSC4D, ZBTB7B, SRSF4, DBI, CALM2, PPM1D, MINK1, ECI1, LCN2, MSANTD3, ZCRB1, PC, ERMP1, ZRANB1, ADAT2, MKNK2,
PIMREG, TMED5, SEC24C, PPWD1, SUCLA2, ZHX1, PSMD6, TECPR2, APOL6, CHUK, TOMM40, TMEM116, MRPS7, AIP, CCDC18, CCNG2, LMCD1, ACYP2, NAP1L4, PHOSPHO1, SLC27A1, SLC35A3, RBM39, ENTPD5, C12orf57,
MAP3K6, GALE, RMDN2, FXYD1, FAH, SMARCD2, VPS25, CAV2, CREM, CLUH, CHRNA2, CDK4, FSD1L, COQ9, QSOX2, USP32, ZMYND8, SAV1, CPT1B, HSPD1, PDE4D, COX15, DDIT3, PPM1A, HSD17B4,
ZNF770, VIM, TOR2A, PPP6R3, HDLBP, NR1D1, MCRIP2, NUPR1, PAOX, UBAP1, IK, SLC5A6, FGFR1, MRM2, SOD2, EML3, ACSM5, CYB5A, EMC9, GPN3, MMP11, REEP5, AGPS, PINK1, TOB2,
PTP4A2, CUTC, CANX, EDF1, FABP5, PRKAR2A, RNF6, SAMD4A, NR4A3, CCNL2, AMOTL2, LIMS1, C8orf76, TGIF1, FITM2, ST13, TTI1, UBXN8, USP15, ECH1, ABCF1, CTNNBL1, ATP5PF, GABARAPL1, KLHL7,
DENND6B, NR2C1, CAVIN1, LZTS2, PDK4, TXNDC12, ORMDL3, TMEM245, CHPF, FABP4, WAPL, AOC3, MGAT1, MPC1, PEX3, AP1G1, SCAF1, LIPE, SMARCC2, HR, LGALS12, UCKL1, SNAI3, COQ3, HIVEP1,
MAT2A, PPP1R1A, POR, CHCHD10, GIT2, VAPA, TNPO3, ACO2, EXD1, SLC25A1, PNPLA2, CRAMP1, ZFR, FOXRED2, TBPL1, TEF, BTF3L4, VEGFA, PLCB1, FKBP10, YWHAZ, AKT2, UHRF2, CHP1, CLPP,
TXNL4A, DNAJC19, TRIM47, AMZ2, USPL1, SH3TC2, ATXN10, OXSR1, CDK14, NRP1, FZD8, SERHL, UBC, CBLB, CAT, DNAJC11, COX14, MTHFR, XRCC3, GUCD1, SLC10A6, ETFA, NADK, MFSD11, CBX4,
TRIB3, CENPK, CDC25A, FAM53B, OXNAD1, MOGAT1, ALDH3B2, PSMF1, SH3PXD2A, HNRNPU, CHCHD2, PLA2G15, USP37, CEP120, PTEN, PKIG, RNF220, BKGD, PLIN2, ETV3, STK38, EIF1, KIAA0930, PDP2, ACAA2,
CLOCK, ACOX2, NOS3, UTP18, NFE2L1, IGHMBP2, ILRUN, HCFC1R1, HCAR1, ZNF519, HSPA9, ADCK2, SETD4, BPNT2, CLIC4, SLC19A2, ZBTB7A, NFKBIA, CAVIN2, ACADS, HSDL2, PTPA, AGPAT3, ARHGAP5, LCTL,
SYN2, CASP8, ZNF672, MBNL2, DYNC2I1, CRAT

Gene set: TAF7L-23326641-C3H10T1-2-MOUSE
Study: PMID:23326641
